Organism: Candida tropicalis MYA-3404
Source: Gene Ontology annotations
Aspect: molecular function
Evidence codes: IEA electronic annotation

Genes annotated directly (3):
- CTRG_00387: enables, IEA
- URK1: enables, IEA
- CTRG_04811: enables, IEA

GO term: uridine kinase activity
Catalysis of the reaction: ATP + uridine = ADP + UMP.
Identifier: GO:0004849
Synonyms: uridine phosphokinase activity
Parent terms: is a nucleoside kinase activity
